# PMC2481274-pone.0002737.s004.xls-IFNa2a up-reg-Gene Symbol

Organism: Homo sapiens
Source: Enrichr library Rummagene signatures
Set type: gene sets mined from supplementary tables of open-access papers
Resource: https://rummagene.com/

Labelled up (34):
CXCL10, DTX3L, EPSTI1, GBP1, GBP2, GBP3, HELZ2, HERC6, IFI44, IFI44L, IFIH1, IFIT1, IFIT1B, IFIT2, IFIT3, IFITM1, IFITM3, IRF7, ISG15, LAMP3, MX1, MX2, NLRC5, OAS1, OAS2,
PARP9, PLSCR1, RIGI, RSAD2, SP110, STAT1, TRIM21, USP18, USP41P

Study: PMC2481274
